Organism: Homo sapiens
Source: miRecords validated targets

Validated targets (4):
- CCL2 (C-C motif chemokine ligand 2): PMID 19404929
- CDK2 (cyclin dependent kinase 2): PMID 19404929
- CDK6 (cyclin dependent kinase 6): PMID 19435910
- JAG1 (jagged canonical Notch ligand 1): PMID 21887253

microRNA: hsa-miR-124a
